CD8-positive alpha-beta T cell differentiation
Homo sapiens, miEAA, miRPathDB GO Biological process mature

microRNAs (11):
hsa-miR-4295, hsa-miR-148a-3p, hsa-miR-365a-3p, hsa-miR-9-5p, hsa-miR-21-5p, hsa-miR-4467, hsa-miR-130b-3p, hsa-miR-153-3p, hsa-miR-130a-3p, hsa-miR-19a-3p, hsa-miR-448
